Organism: Homo sapiens
Source: Enrichr library lncHUB lncRNA Co-Expression
Set type: genes whose expression correlates most with the named gene across public RNA-seq samples
Resource: https://amp.pharm.mssm.edu/lnchub/

Genes (100):
- ALG3 (ALG3 alpha-1,3- mannosyltransferase)
- ANKEF1 (ankyrin repeat and EF-hand domain containing 1)
- ATR (ATR checkpoint kinase)
- B3GALNT2 (beta-1,3-N-acetylgalactosaminyltransferase 2)
- B3GALT9 (beta-1,3-galactosyltransferase 9)
- BDH1 (3-hydroxybutyrate dehydrogenase 1)
- C9orf43 (chromosome 9 open reading frame 43)
- CASZ1 (castor zinc finger 1)
- CELSR1 (cadherin EGF LAG seven-pass G-type receptor 1)
- CENPP (centromere protein P)
- CEP76 (centrosomal protein 76)
- CERS6 (ceramide synthase 6)
- CFAP92 (cilia and flagella associated protein 92 (putative))
- CSNK1G1 (casein kinase 1 gamma 1)
- DBR1 (debranching RNA lariats 1)
- DDI2 (DDI proteasomal shuttling factor 2)
- DHCR24 (24-dehydrocholesterol reductase)
- DNAJC19 (DnaJ heat shock protein family (Hsp40) member C19)
- DSP (desmoplakin)
- ECT2 (epithelial cell transforming 2)
- EIF4G1 (eukaryotic translation initiation factor 4 gamma 1)
- ESR1 (estrogen receptor 1)
- FAM120A (family with sequence similarity 120 member A)
- FBXO45 (F-box protein 45)
- FRRS1 (ferric chelate reductase 1)
- FYTTD1 (forty-two-three domain containing 1)
- GFM1 (G elongation factor mitochondrial 1)
- GMPS (guanosine monophosphate synthase)
- GNL3L (G protein nucleolar 3 like)
- GTF2E1 (general transcription factor IIE subunit 1)
- IPPK (inositol-pentakisphosphate 2-kinase)
- ISG20L2 (interferon stimulated exonuclease gene 20 like 2)
- KPNA1 (karyopherin subunit alpha 1)
- KPNA4 (karyopherin subunit alpha 4)
- LMX1B (LIM homeobox transcription factor 1 beta)
- LRRC8E (leucine rich repeat containing 8 VRAC subunit E)
- LSG1 (large 60S subunit nuclear export GTPase 1)
- LTB4R2 (leukotriene B4 receptor 2)
- MFN1 (mitofusin 1)
- MFSD11 (major facilitator superfamily domain containing 11)
- MINDY4B (MINDY family member 4B)
- MISFA (mitochondrial sheath formation associated)
- MRPL3 (mitochondrial ribosomal protein L3)
- MRPS22 (mitochondrial ribosomal protein S22)
- NAA50 (N-alpha-acetyltransferase 50, NatE catalytic subunit)
- NHERF1 (NHERF family PDZ scaffold protein 1)
- NMNAT3 (nicotinamide nucleotide adenylyltransferase 3)
- NOCT (nocturnin)
- NT5C1B (5'-nucleotidase, cytosolic IB)
- OPA1 (OPA1 mitochondrial dynamin like GTPase)
- PAK2 (p21 (RAC1) activated kinase 2)
- PCYT1A (phosphate cytidylyltransferase 1A, choline)
- PDCD10 (programmed cell death 10)
- PIGX (phosphatidylinositol glycan anchor biosynthesis class X)
- PIK3R4 (phosphoinositide-3-kinase regulatory subunit 4)
- PITX1 (paired like homeodomain 1)
- PKP1 (plakophilin 1)
- POLQ (DNA polymerase theta)
- PRICKLE3 (prickle planar cell polarity protein 3)
- PRRG4 (proline rich and Gla domain 4)
- PSMD2 (proteasome 26S subunit ubiquitin receptor, non-ATPase 2)
- RALGPS2 (Ral GEF with PH domain and SH3 binding motif 2)
- RCOR1 (REST corepressor 1)
- RMI1 (RecQ mediated genome instability 1)
- RNF168 (ring finger protein 168)
- RREB1 (ras responsive element binding protein 1)
- RSRC1 (arginine and serine rich coiled-coil 1)
- SACK1H (scaffolding CK1 anchoring protein H)
- SELENOI (selenoprotein I)
- SENP1 (SUMO specific peptidase 1)
- SERP1 (stress associated endoplasmic reticulum protein 1)
- SIAH2 (siah E3 ubiquitin protein ligase 2)
- SLC35D4 (solute carrier family 35 member D4)
- SPICE1 (spindle and centriole associated protein 1)
- SPRTN (SprT-like N-terminal domain)
- SUSD3 (sushi domain containing 3)
- TBC1D31 (TBC1 domain family member 31)
- TBC1D9 (TBC1 domain family member 9)
- TBCCD1 (TBCC domain containing 1)
- TET3 (tet methylcytosine dioxygenase 3)
- TFB2M (transcription factor B2, mitochondrial)
- TFG (trafficking from ER to golgi regulator)
- TMEM185B (transmembrane protein 185B)
- TOPBP1 (DNA topoisomerase II binding protein 1)
- TP63 (tumor protein p63)
- TPBG (trophoblast glycoprotein)
- TPRG1 (tumor protein p63 regulated 1)
- TRAF7 (TNF receptor associated factor 7)
- TRPS1 (transcriptional repressor GATA binding 1)
- TTLL12 (tubulin tyrosine ligase like 12)
- UBN1 (ubinuclein 1)
- UMPS (uridine monophosphate synthetase)
- ZBTB11 (zinc finger and BTB domain containing 11)
- ZBTB7B (zinc finger and BTB domain containing 7B)
- ZFP64 (ZFP64 zinc finger protein)
- ZNF143 (zinc finger protein 143)
- ZNF324B (zinc finger protein 324B)
- ZNF552 (zinc finger protein 552)
- ZNF687 (zinc finger protein 687)
- ZXDC (ZXD family zinc finger C)

Gene list: SIAH2-AS1
